TIMELESS
Homo sapiens, Enrichr library BioPlex 2017

Set type: proteins that physically interact with the named protein or belong to its complex
Resource: http://bioplex.hms.harvard.edu/

Genes (10):
- CD70 (CD70 molecule)
- CSGALNACT1 (chondroitin sulfate N-acetylgalactosaminyltransferase 1)
- FCGRT (Fc gamma receptor and transporter)
- GINS3 (GINS complex subunit 3)
- H2AX (H2A.X variant histone)
- MCM3 (minichromosome maintenance complex component 3)
- MCM7 (minichromosome maintenance complex component 7)
- SSRP1 (structure specific recognition protein 1)
- TIPIN (TIMELESS interacting protein)
- VSIG1 (V-set and immunoglobulin domain containing 1)
